# rockout

Organism: Homo sapiens
Source: DSigDB
Evidence: PubChem bioassay activity

Targets (8):
- CYP2C9 (cytochrome P450 family 2 subfamily C member 9)
- PLK1 (polo like kinase 1): DR_IC50uM_Run1 3.4 uM
- CYP2C19 (cytochrome P450 family 2 subfamily C member 19)
- KCNJ1 (potassium inwardly rectifying channel subfamily J member 1)
- NPBWR1 (neuropeptides B and W receptor 1)
- ATAD5 (ATPase family AAA domain containing 5): Potency 20.5962 uM
- ROCK2 (Rho associated coiled-coil containing protein kinase 2)
- PRKACA (protein kinase cAMP-activated catalytic subunit alpha)
